# trichorhinophalangeal syndrome type III

Organism: Homo sapiens
Source: Alliance of Genome Resources disease annotations
Evidence codes: IAGP association of genotype and phenotype

A syndrome that is characterized by sparse hair, beaked nose, long upper lip, and severe metacarpophalangeal shortening and has material basis in heterozygous mutation in the TRPS1 gene on chromosome 8q23.

Associated genes (1):
- TRPS1 (transcriptional repressor GATA binding 1): implicated, IAGP

Identifier: DOID:0080376
Synonyms: Sugio-Kajii syndrome; trichorhinophalangeal syndrome type 3; TRPS3
Parent terms: is a autosomal dominant disease; is a hair disease; is a Congenital Foot Deformities; is a Facies; is a Congenital Hand Deformities; is a Trichorhinophalangeal Syndrome
